Pellicle
Homo sapiens, Harmonizome dataset COMPARTMENTS Text-mining Protein Localization Evidence Scores 2025

The structure enclosing an apicomplexan parasite cell; consists of the cell membrane with its associated infrastructure of microtubules, microfilaments and other organelles. (Gene Ontology, GO_0020039)

Link: http://amigo.geneontology.org/amigo/term/GO:0020039
Set type: cellular component
Association: protein-cellular component associations from automated text-mining of biomedical literature
Measurement: association by text-mining

Genes (815):
STATH, HTN1, MUC7, HTN3, DMBT1, CST4, MUC5B, AMY1B, CA6, LTF, MORN1, FBF1, PDZK1IP1, LPO, CST1, AMY2A, AMY2B, C4BPA, PACC1, LYZL1, ERV3-1, ERVFRD-1, PRPF3, CST5, SMR3B,
ERVW-1, OPRPN, BPNT1, SLC38A5, FN1, CALY, CHAMP1, HSPD1, MUC1, LYZ, BPIFA2, CST2, DHFR, CD99, MSMB, TAPBP, CETN2, PRB3, CSTB, RBL1, PRB2, CCDC85B, PIGR, PRH2, SHLD1,
S100A9, MYH14, TAS2R38, HSPB6, GALE, IL1B, SHF, PRR27, AZGP1, TNF, UPRT, LMF1, DEFB103A, ATAD1, PXDN, PXDNL, IL6, TBL1X, NECTIN4, CXCL8, ADCY10, LAP3, PTPN13, TM2D3, MTM1,
TM2D2, S100A8, ESX1, CSTA, MAGEH1, PRB4, MST1R, HSPE1, ZDHHC2, IFNG, TLR2, DENND2B, ENAM, MMP8, TAMALIN, DEFB4A, MYOC, RAD51, TF, DEFA1B, MMP25, AMBN, SASS6, IL10, AMTN,
BPIFA1, NEK4, COPS3, ALDH7A1, CETN1, PRH1, PFN1, SLPI, SYP, DEFA3, ZG16B, PFN3, ANKRD54, PLEKHF1, ALG8, PFN4, CD4, CALM3, UGP2, ENO1, CTRB2, CTRB1, HSPA4, GAPDH, CALML3,
DEFB4B, VTN, CTSS, LOC102724560, DNAAF2, DEGS1, GFM1, KLK4, CTSG, MUC19, ATIC, TGM3, CDAN1, CALML5, ZDHHC1, PALM3, XRCC5, TGDS, IL1A, MYOF, CELA2B, MYL1, SPX, CST3, GLMN,
GALK1, PPCS, CFP, TLE5, AZU1, SLC5A7, ST8SIA2, TMEM11, FUT8, C1S, CALML4, CALML6, CXXC1, MORN3, SUB1, YME1L1, CA2, TLR4, IL17F, RAB11A, UGDH, BPIFB1, DEFB1, PGK2, MYC,
INS, AFG1L, BMP2, CLPB, IL4, JUP, IL2, TUFT1, ATP12A, ATP4A, CLTC, SLC27A5, TAS2R60, RNGTT, ELF3, CCNF, GRPEL1, TNFSF11, PLG, CD8A, ADCY9, GM2A, SHD, CHIT1, DERA,
PLP1, PRDM5, MMP11, MAPK15, CLTCL1, GIN1, CHIA, CLPX, DNAJB7, GNPDA1, CHD7, LCN1, MOAP1, TAS2R19, AFG2A, ERLN, LMLN, ELANE, CA1, TNFRSF11B, SERPINH1, MUC2, BGLAP, KRT9, TAS2R42,
PHF12, DHFR2, SERPINB1, DSPP, SPI1, TTR, RPS12, IBSP, BPIFB2, GPX2, SCAI, DARS1, ZDHHC7, SV2A, KRT79, MMP9, CTRL, GOLPH3, UBP1, SF3A1, SP7, PKM, SEC11C, TMEM8B, TXN2,
GEMIN6, SERTAD3, C3, ACE, SEC11A, RIPK2, PRKG1, TFF1, MPO, FGF7, PF4, LCN8, TLR1, RCAN1, MYD88, ANXA1, SPAG6, DNAH8, TBC1D24, CELA1, MMP10, NDC80, CSF2, PGK1, CEL,
PABPC1L, SCAF1, TAS2R7, HAO1, LGALSL, GP2, PROC, FMN1, GYPE, POLR2B, TUB, ODAM, TAS2R5, CD79A, HAMP, POLE, LOX, C4A, TGFB1, CORO7-PAM16, GPT, PDE6B, CA4, ASB4, ICAM1,
TAS2R39, VWA5A, HSP90AA1, CSRP1, PGA4, FGF10, PTPMT1, FGF4, CHMP2A, LGALS1, TFAP2A, SUCO, PTGS2, PRPH2, CDCA4, HNMT, ACSS2, PGA3, STX6, EGF, CTSC, JCHAIN, GPKOW, HSP90AB1, ANGPTL6,
SRR, SLCO6A1, MYCBP2, FCGBP, FLII, TAS2R43, MUC4, CCL2, CD44, VPS45, SENP8, MUC21, RAB5A, PLGLB1, ALDH18A1, SART1, TUBA4A, PPP1R14A, KRT10, NEK3, PRTN3, TBCC, RNASE3, AQP5, MARCHF9,
MB, AMY1A, BSCL2, DLC1, TFIP11, GP5, PHGDH, TTL, MUC5AC, CLPP, PMEL, DNAJC5, TPI1, CLYBL, STRADB, PRKACG, IFT81, TLR5, FGF22, POTEF, RARS2, PRKCA, FGF16, FGF6, KRT1,
H2BC21, PRKACB, FGF20, PYDC1, SPRR3, FGF17, MTRF1, FGF3, FGF18, DDX6, EEF2, PRNP, FGF5, TCFL5, CD209, FUCA2, DMTF1, GPR132, CTSL, PSMD5, SRF, OXSM, FGF9, SENP6, HPR,
NAA15, SLC60A2, KLK11, SSNA1, BPI, TOMM40, CEPT1, MYT1, PPP6C, TUBE1, FGF8, SRPX2, TIPARP, CCNDBP1, HPD, HBB, LDHD, TSPO, EFS, TAS2R4, ZNF143, NME9, HMSD, SMARCA2, GPX3,
MTRF1L, RUNX2, UAP1, EEF1A2, HOXA1, SLC38A3, RNASEL, MMUT, COPS2, GGTLC3, BPIFA3, KNG1, CYP27A1, CSE1L, NEK2, EEF1A1, HBD, MMP2, MDH2, ACTA1, OGA, FMN2, WFDC1, A2M, IAPP,
GORASP2, CXCL1, TARS1, KDELR1, LAMTOR5, PDZD4, TNFRSF11A, FAM20C, IL5, PPIB, TYRP1, DNAJC7, SLC9B2, CCL3, EGFL8, KRT3, TJAP1, MUC20, AGXT2, DSG3, MAPK8IP1, YWHAZ, OPN1LW, GPX6, DCD,
GPX5, RPE, GPX8, MLC1, KAT2A, LOC102724197, HSD17B4, GPX7, TAS2R14, FKBP1A, GOT2, NFKB1, SMARCA4, KIF2C, MYOM2, SHKBP1, JMJD6, SDF4, TMC6, SP3, HSPA13, EPS15, BLCAP, TAS2R41, EPB41,
S100A7, LCN2, MX1, DPEP1, H2BC26, H2BC17, MYO5A, PRPS1L1, PIGN, ITGA2B, SLC17A5, CCNL2, CD9, H2BC15, THNSL2, SORT1, EDC4, TLK2, PFKM, GNAT3, NIFK, BTNL2, BPIFB6, AKT1, SORD,
CFTR, MMAA, ABR, ETFB, ALDH5A1, FUCA1, BCHE, EPB42, SPARC, JUN, CNFN, PGLYRP1, CXCL10, VPS72, LSR, GP1BA, IARS2, CFH, CENPC, KHK, KAT2B, PIM2, FYCO1, SPTLC3, SYCP2,
MYO5C, NSF, CTPS1, AMIGO1, TECR, CSN1S1, MAP4K2, DUSP10, XIAP, EIPR1, IL13, MXRA8, XYLB, ADM, SLC9B1, KNCN, ZDHHC3, KHDRBS2, ITGAM, IL31RA, CLDN25, CLEC7A, GALM, SARS1, MUC16,
TEP1, E2F1, ECE1, GH2, HTRA1, CSF3, PLEK2, SPTLC2, MUC15, FCRL4, DFFA, SNCA, APP, TAS2R30, MMP3, PIK3CG, SRI, CLEC19A, AMELX, TGM2, SARS2, MGP, GLUL, VWA1, SPINK1,
AURKB, CDC50B, PLEK, H6PD, PNLIP, H2BK1, H2BW1, TMTC4, H2BW2, MCAT, KCNG1, H2BC12L, ACE2, H2BC13, LALBA, NDUFAF3, H2BC18, LGALS3, H2BC14, H2BC9, CHPT1, MRPL58, RHCE, C4B, H3-4,
AKR1C2, H2BC3, SPTLC1, NTPCR, H2BC11, SERPINA6, ZNF79, DNM1L, MYL12B, DNASE1, H2BC12, CFB, CS, OSBPL2, IFNB1, CTSB, H2BC4, SERPINA1, H2BC1, IFNA1, PRDX1, AMY1C, COMP, PDYN, H2BC5,
TALDO1, COASY, TERT, INO80, MMP28, TKT, GPT2, MMP13, FLNC, H3-5, PFAS, ADH7, SYNJ2BP, EXOSC8, DEFA1, GDPD1, MMP1, CCNO, ZDHHC9, MAS1L, DMTN, CXCR2, CYP51A1, ZNF395, SPEF1,
CD86, TFDP3, PNRC1, INHA, BAG5, C5AR1, PRRC2A, GALP, SDSL, SPC24, NGF, APCS, PRDX5, RO60, TFPI, CFAP20, CEP250, CD151, CD36, PLK1, REL, ACP4, CCL20, NEK1, MSRB2,
WDR72, MANSC1, PIK3CA, GALT, H3C13, GBA1, PIK3CB, H3-7, CLSTN1, FUT2, GKN1, PAH, GUSB, VDAC1, TMTC2, NECTIN1, HSPA9, KLK1, ITGB2, CYP1A2, BCKDHA, SELL, TP53, ALDH4A1, TMTC3,
STX10, TNRC6A, MRS2, MYO5B, NFYB, CR1, LY86, SHMT2, SELE, SRMS, TMBIM4, MAEA, H3C7, CENPV, PNPLA8, H3-3B, CXCL2, CDH17, LPP, PUM2, STX12, NRL, BGN, ENTPD2, RNASE12,
CDK2AP1, EPYC, SDF2, EMD, CLU, DHX9, IARS1, TNFRSF21, RPS10, GPR45, WFDC2, ALDOB, MAPK3, HECA, CSF1, GSR, ZDHHC4, C5, FGF13, LRG1, DNASE1L2, CCL23, UQCRC1, ACAN, MGAM2,
PTGDR, ACO1, MANBA, LIM2, PPIG, DARS2, PAAF1, CDC50A, RBMY1D, SFTPA1, TKTL2, ACLY, TIMP1, AQP6, TAS2R10, DOCK11, PSMA2, FCRL5, TIMM44, KIAA0930, LACRT, KLK8, SLC25A3, PTGER1, VWF,
SPTB, CCL21, SCFD1, ORC4, ORM1, H1-6, RTL9, ALPP, CALCR, WDR7, GGT1, RCC1, PAPOLG, CYCS, KRT13
